Organism: Gallus gallus
Source: miEAA, miRBase Seed family mature

microRNAs (1):
- gga-miR-138-1-3p

microRNA set: ACUUCAC
